Hyperparathyroidism neonatal severe primary
Homo sapiens, Enrichr library Rare Diseases AutoRIF ARCHS4 Predictions

Set type: genes associated with a disease
Resource: https://amp.pharm.mssm.edu/geneshot/

Genes (200):
ACE, ACE2, ACTN4, ADAM9, ADAMDEC1, ADIPOR2, AHCYL2, ANKRD52, ANO6, ANPEP, AOC1, AP1B1, APH1A, AQP2, ARCN1, ARF1, ARFGEF2, ATP13A3, ATP1A1, ATP1B1, ATP8B1, BCAR3, BLTP2, BSPRY, BTNL3,
CANT1, CANX, CAPN2, CASR, CCDC47, CD109, CD59, CD9, CDC42BPB, CDC50A, CDH16, CDH17, CDHR2, CDHR5, CDX1, CDX2, CENPB, CEP170B, CES2, CFB, CHGA, CHP2, CLCA1, CLCNKA, CLDN23,
CLDN7, CLRN3, CLTC, CMTM4, COPG1, CTNNA1, CTNND1, CUBN, CYFIP1, CYP26B1, DHRS11, EFCAB14, EGF, EHD4, EIF4G1, ENDOD1, ENPEP, ENTPD8, EPB41L3, EPCAM, EPS8L3, FAM120A, FCGBP, FOXE1, GATA5,
GCM2, GIPC1, GNG12, GNS, GPA33, GSR, GUCA2A, GUCY2C, HDLBP, HEXB, HIF1A, HMGXB3, HSD11B2, INF2, INPP5J, IPMK, ISX, ITGAV, IYD, KCNJ1, KCNJ16, KCNQ1, KDELR2, KIF13B, KIF5B,
KIFC3, KL, KRT20, LAMP1, LGALS4, LIMA1, LMNA, LRRC59, LRRC61, MAFB, MALL, MAOA, MEP1A, MGAT4B, MISP, MLEC, MOGAT2, MTMR11, MYO1A, MYO1C, MYO1D, MYO1E, MYO5B, MYOF, NBL1,
NCEH1, NHERF4, NIBAN2, NUCB1, OAT, OSBP, PAX1, PAX8, PDCD6IP, PDXK, PEPD, PHGR1, PLCB3, PLEKHB2, PLS1, PLXNB2, PNPLA6, PRR15L, PTH, PTPN23, RAD23B, RCAN1, RHOC, RNH1, SCARB2,
SDCBP2, SEC61A1, SERINC2, SGK1, SI, SLC12A1, SLC13A2, SLC17A5, SLC26A2, SLC26A3, SLC27A4, SLC36A1, SLC4A2, SLC5A1, SLC5A12, SLC6A19, SLC9A3, SNX9, SPR, ST14, SURF4, SZRD1, TG, TGOLN2, TM9SF3,
TMBIM1, TMED2, TMEM248, TMEM54, TMIGD1, TNFRSF12A, TNS3, TRAM1, TSPAN8, TWF1, UBE2Z, UBE3C, UHMK1, UMOD, USH1C, VDR, WASL, WDR1, XPNPEP2, ZBED10P, ZDHHC5, ZFP91, ZG16, ZNF664, ZNF768
